regulation of ascospore formation
Candida albicans SC5314, Gene Ontology annotations

Any process that modulates the frequency, rate or extent of ascospore formation. An example of this process is found in Saccharomyces cerevisiae.

Identifier: GO:0034307
Parent terms: is a regulation of cell cycle process; is a regulation of sexual sporulation resulting in formation of a cellular spore; is a regulation of cell development
Regulates: regulates ascospore formation
Child terms with annotated genes: positive regulation of ascospore formation (2); negative regulation of ascospore formation (1)
Aspect: biological process
Evidence codes: IEA electronic annotation

Genes annotated directly (1):
- HST7 (mitogen-activated protein kinase kinase): acts upstream of or within, IEA

Further genes annotated to more specific terms (3):
- CAALFM_C600260WA (ubiquitin-conjugating protein)
- CLB2 (B-type cyclin)
- YPT31 (Rab family GTPase)
